Lymphoid-primed multipotent progenitor cell(LMPP), Bone marrow
Homo sapiens, CellMarker 2.0

Cell Ontology: CL:0000936
Papers: Molecular transitions in early progenitors during human cord blood hematopoiesis. Molecular systems biology 2018 (PMID 29545397) | Dysregulated hematopoiesis in bone marrow marks severe COVID-59. Cell discovery 2021 (PMID 34349096)
Tissue: Bone marrow
Condition: normal

Marker genes (11):
- CD38 (CD38 molecule): experiment (PMID 29545397)
- CD45RA: experiment (PMID 29545397)
- CD52 (CD52 molecule): experiment (PMID 29545397)
- CSF3R (colony stimulating factor 3 receptor): experiment (PMID 29545397)
- EGR1 (early growth response 1): experiment (PMID 34349096)
- FCER1A (Fc epsilon receptor Ia): experiment (PMID 34349096)
- HBD (hemoglobin subunit delta): experiment (PMID 34349096)
- ITGA2B (integrin subunit alpha 2b): experiment (PMID 34349096)
- MME (membrane metalloendopeptidase): reported as CD10; experiment (PMID 29545397)
- SELL (selectin L): reported as CD62L; experiment (PMID 29545397)
- SPINK2 (serine peptidase inhibitor Kazal type 2): experiment (PMID 34349096)
